Disease: candidiasis
Species: Mus musculus
Database: Rat Genome Database disease ontology annotations
Description: An opportunistic mycosis that involves fungal infection of the mouth, throat, skin, scalp, vagina, fingers, nails, bronchi, lungs, heart and brain by Candida species, of which Candida albicans is the most common. Systemic Candida infections are usually confined to severely immunocompromised persons.
Identifier: DOID:1508
Synonyms: candidiases; disseminated candidiasis; moniliases; moniliasis
Parent terms: is a opportunistic mycosis
Child terms with annotated genes: oral candidiasis (8); chronic mucocutaneous candidiasis (14); vulvovaginal candidiasis (4); Invasive Candidiasis (4); Systemic Candidiasis (2)
Evidence codes: IMP mutant phenotype; ISO sequence orthology

Genes annotated directly (9):
- Ncr1 (natural cytotoxicity triggering receptor 1): disease progression, IMP PMID:27736647
- Aire (autoimmune regulator): ISO from CTD PMID:12050215
- Stat3 (signal transducer and activator of transcription 3): ISO from ClinVar
- Chrm2 (cholinergic receptor, muscarinic 2, cardiac): IMP PMID:19958780
- Mapk8 (mitogen-activated protein kinase 8): ameliorates, IMP PMID:28112734
- Ltf (lactotransferrin): ISO PMID:17922408
- Il33 (interleukin 33): treatment, ISO PMID:22661085
- Ripk3 (receptor-interacting serine-threonine kinase 3): exacerbates, IMP PMID:30944411
- Chit1 (chitinase 1): ISO PMID:27056270 | susceptibility, ISO PMID:27056270

Further genes annotated to more specific terms (28):
- Card9 (caspase recruitment domain family, member 9)
- Cd1d1 (CD1d1 antigen)
- Cdc45 (cell division cycle 45)
- Cebpb (CCAAT/enhancer binding protein beta)
- Clec7a (C-type lectin domain family 7, member a)
- Cxcl15 (C-X-C motif chemokine ligand 15)
- Dock8 (dedicator of cytokinesis 8)
- Ephb2 (Eph receptor B2)
- Glb1 (galactosidase, beta 1)
- Ido1 (indoleamine 2,3-dioxygenase 1)
- Il17f (interleukin 17F)
- Il17ra (interleukin 17 receptor A)
- Il17rc (interleukin 17 receptor C)
- Il21r (interleukin 21 receptor)
- Il23a (interleukin 23, alpha subunit p19)
- Itgam (integrin alpha M)
- Jak3 (Janus kinase 3)
- Krt6a (keratin 6A)
- Lcn2 (lipocalin 2)
- Mbl2 (mannose-binding lectin (protein C) 2)
- Mpo (myeloperoxidase)
- Ptx3 (pentraxin related gene)
- Rela (Rela proto-oncogene, NFKB subunit)
- Stat1 (signal transducer and activator of transcription 1)
- Tnf (tumor necrosis factor)
- Tnr (tenascin R)
- Traf3ip2 (TRAF3 interacting protein 2)
- Zc3h12a (zinc finger CCCH type containing 12A)
